Organism: Mus musculus
Source: miEAA, GO Annotations indirect mature

microRNAs (3):
- mmu-miR-130b-3p
- mmu-miR-181b-5p
- mmu-miR-29b-2-5p

microRNA set: regulation of interleukin-23 production (GO:0032667)
